# SP110

Organism: Homo sapiens
Source: miEAA, NPInter mature

microRNAs (2):
hsa-miR-218-1-3p, hsa-miR-455-3p
